Disease: X-linked congenital generalized hypertrichosis
Species: Homo sapiens
Database: Orphanet rare diseases and associated genes
Description: X-linked congenital generalized hypertrichosis is an extremely rare type of hypertrichosis lanuginosa congenita, a congenital skin disease, which is characterized by hair overgrowth on the entire body in males, and mild and asymmetric hair overgrowth in females. It is associated with a mild facial dysmorphism (anterverted nostrils, moderate prognathism), and, in a kindred, it was also associated with dental anomalies and deafness.
Identifier: ORPHA:79495
Parent terms: is a Hypertrichosis lanuginosa congenita

Associated genes (1):
- SOX3 (SRY-box transcription factor 3): disease-causing germline mutation(s), PMID:21636067
